microRNA set: GO0005749 mitochondrial respiratory chain complex ii
Species: Homo sapiens
Database: miEAA, miRWalk GO mature

microRNAs (10):
hsa-miR-106a-5p hsa-miR-125b-5p hsa-miR-17-5p hsa-miR-222-3p hsa-miR-26b-5p hsa-miR-320a-3p hsa-miR-615-3p hsa-miR-7-5p hsa-miR-760 hsa-miR-877-3p
